Phenotype: Miscarriage
Species: Homo sapiens
Database: Human Phenotype Ontology gene annotations
Description: A pregnancy that ends at a stage in which the fetus is incapable of surviving on its own, defined as the spontaneous loss of a fetus before the 22th week of pregnancy.
Identifier: HP:0005268
Synonyms: Early fetal demise; Early foetal demise; Spontaneous abortion
Parent terms: is a Prenatal death

Genes with this phenotype in their diseases (35):
- ALB (albumin): Congenital analbuminemia (ORPHA:86816, occasional)
- BIN1 (bridging integrator 1): Autosomal dominant centronuclear myopathy (ORPHA:169189, frequent)
- CLN8 (CLN8 transmembrane ER and ERGIC protein): Northern epilepsy (ORPHA:1947, frequent)
- DLK1 (delta like non-canonical Notch ligand 1): Kagami-Ogata syndrome due to paternal uniparental disomy of chromosome 14 (ORPHA:96334, frequent)
- DNM2 (dynamin 2): Autosomal dominant centronuclear myopathy (ORPHA:169189, frequent)
- ENG (endoglin): telangiectasia, hereditary hemorrhagic, type 1 (OMIM:187300, 8/28)
- FCGR3B (Fc gamma receptor IIIb): Neonatal alloimmune neutropenia (ORPHA:464370, occasional)
- FGA (fibrinogen alpha chain): Familial afibrinogenemia (ORPHA:98880, very frequent)
- FGB (fibrinogen beta chain): Familial afibrinogenemia (ORPHA:98880, very frequent)
- FGG (fibrinogen gamma chain): Familial afibrinogenemia (ORPHA:98880, very frequent)
- HBB (hemoglobin subunit beta): Hemoglobin E disease (ORPHA:2133, very rare)
- HOXA13 (homeobox A13): Hand-foot-genital syndrome (ORPHA:2438, occasional)
- HSPG2 (heparan sulfate proteoglycan 2): Dyssegmental dysplasia, Silverman-Handmaker type (ORPHA:1865, frequent)
- JAK2 (Janus kinase 2): Familial thrombocytosis (ORPHA:71493, occasional)
- MEG3 (maternally expressed 3): Kagami-Ogata syndrome due to paternal uniparental disomy of chromosome 14 (ORPHA:96334, frequent)
- MGP (matrix Gla protein): Keutel syndrome (OMIM:245150)
- MPL (MPL proto-oncogene, thrombopoietin receptor): Familial thrombocytosis (ORPHA:71493, occasional)
- MTMR14 (myotubularin related protein 14): Autosomal dominant centronuclear myopathy (ORPHA:169189, frequent)
- MYF6 (myogenic factor 6): Autosomal dominant centronuclear myopathy (ORPHA:169189, frequent)
- NLRP7 (NLR family pyrin domain containing 7): hydatidiform mole, recurrent, 1 (OMIM:231090, 2/5)
- NSD2 (nuclear receptor binding SET domain protein 2): Rauch-Steindl syndrome (OMIM:619695, 1/1)
- PLIN1 (perilipin 1): PLIN1-related familial partial lipodystrophy (OMIM:613877, 1/3)
- PLXND1 (plexin D1): congenital heart defects, multiple types, 9 (OMIM:620294, 3/4)
- RAD51C (RAD51 paralog C): Fanconi anemia complementation group O (OMIM:613390, 1/4)
- REC114 (REC114 meiotic recombination protein): oocyte maturation defect 10 (OMIM:619176, 1/2)
- RHAG (Rh associated glycoprotein): Rh deficiency syndrome (ORPHA:71275, occasional)
- RHCE (Rh blood group CcEe antigens): Rh deficiency syndrome (ORPHA:71275, occasional)
- RHD (Rh blood group D antigen): Rh deficiency syndrome (ORPHA:71275, occasional)
- RTL1 (retrotransposon Gag like 1): Kagami-Ogata syndrome due to paternal uniparental disomy of chromosome 14 (ORPHA:96334, frequent)
- RYR1 (ryanodine receptor 1): Autosomal dominant centronuclear myopathy (ORPHA:169189, frequent)
- SERPINC1 (serpin family C member 1): Hereditary thrombophilia due to congenital antithrombin deficiency (ORPHA:82, occasional)
- SERPINE1 (serpin family E member 1): Congenital plasminogen activator inhibitor type 1 deficiency (ORPHA:465, frequent)
- THPO (thrombopoietin): Familial thrombocytosis (ORPHA:71493, occasional)
- WRN (WRN RecQ like helicase): Werner syndrome (ORPHA:902, occasional)
- XIST (X inactive specific transcript): X inactivation, familial skewed, 1 (OMIM:300087)
